Uremia
Homo sapiens, Harmonizome dataset DisGeNET Gene-Disease Associations

Link: https://www.disgenet.org/browser/0/1/0/C0041948
Set type: disease
Association: gene-disease associations curated from genetic association studies
Measurement: genetic association by data aggregation from genome-wide association and other genetic association studies

Genes (103):
- NOS3 (nitric oxide synthase 3)
- IL15 (interleukin 15)
- GCM2 (GCM transcription factor 2)
- MYOCD (myocardin)
- APOE (apolipoprotein E)
- ANGPT2 (angiopoietin 2)
- GDF11 (growth differentiation factor 11)
- ARG1 (arginase 1)
- CFB (complement factor B)
- MB (myoglobin)
- IL2 (interleukin 2)
- TH (tyrosine hydroxylase)
- NOTCH1 (notch receptor 1)
- LEP (leptin)
- FAS (Fas cell surface death receptor)
- ACE (angiotensin I converting enzyme)
- BMP7 (bone morphogenetic protein 7)
- PRKCA (protein kinase C alpha)
- HLA-DRB1 (major histocompatibility complex, class II, DR beta 1)
- HMOX1 (heme oxygenase 1)
- TNF (tumor necrosis factor)
- VEGFA (vascular endothelial growth factor A)
- STAT5A (signal transducer and activator of transcription 5A)
- STX2 (syntaxin 2)
- CCN4 (cellular communication network factor 4)
- PTH1R (parathyroid hormone 1 receptor)
- GPT (glutamic--pyruvic transaminase)
- TRPC6 (transient receptor potential cation channel subfamily C member 6)
- PLA2G7 (phospholipase A2 group VII)
- MEN1 (menin 1)
- SLC20A2 (solute carrier family 20 member 2)
- AGT (angiotensinogen)
- CTNNB1 (catenin beta 1)
- VDR (vitamin D receptor)
- TEK (TEK receptor tyrosine kinase)
- COL18A1 (collagen type XVIII alpha 1 chain)
- MGP (matrix Gla protein)
- PROS1 (protein S)
- TNFRSF11B (TNF receptor superfamily member 11b)
- ADIPOR1 (adiponectin receptor 1)
- IL6 (interleukin 6)
- REN (renin)
- APOA1 (apolipoprotein A1)
- EPO (erythropoietin)
- KRT1 (keratin 1)
- NOS2 (nitric oxide synthase 2)
- SGK1 (serum/glucocorticoid regulated kinase 1)
- CCL27 (C-C motif chemokine ligand 27)
- PTK2 (protein tyrosine kinase 2)
- GHRL (ghrelin and obestatin prepropeptide)
- ATRNL1 (attractin like 1)
- ALPL (alkaline phosphatase, biomineralization associated)
- DECR1 (2,4-dienoyl-CoA reductase 1)
- FGF23 (fibroblast growth factor 23)
- ICAM1 (intercellular adhesion molecule 1)
- MTHFR (methylenetetrahydrofolate reductase)
- MMP9 (matrix metallopeptidase 9)
- CITED2 (Cbp/p300 interacting transactivator with ED-rich tail 2)
- PROC (protein C, inactivator of coagulation factors Va and VIIIa)
- FCGR3A (Fc gamma receptor IIIa)
- CRP (C-reactive protein)
- MSTN (myostatin)
- AGER (advanced glycosylation end-product specific receptor)
- FLT1 (fms related receptor tyrosine kinase 1)
- FCGR3B (Fc gamma receptor IIIb)
- HNRNPD (heterogeneous nuclear ribonucleoprotein D)
- RUNX2 (RUNX family transcription factor 2)
- FGF2 (fibroblast growth factor 2)
- RET (ret proto-oncogene)
- SLC2A1 (solute carrier family 2 member 1)
- TGFBR1 (transforming growth factor beta receptor 1)
- SPARC (secreted protein acidic and cysteine rich)
- MC4R (melanocortin 4 receptor)
- MPO (myeloperoxidase)
- TPMT (thiopurine S-methyltransferase)
- ASRGL1 (asparaginase and isoaspartyl peptidase 1)
- DLX5 (distal-less homeobox 5)
- ADAM17 (ADAM metallopeptidase domain 17)
- ANGPT1 (angiopoietin 1)
- ALB (albumin)
- SPP1 (secreted phosphoprotein 1)
- DYM (dymeclin)
- MMP2 (matrix metallopeptidase 2)
- AOC3 (amine oxidase copper containing 3)
- PTX3 (pentraxin 3)
- TGFB1 (transforming growth factor beta 1)
- AGL (amylo-alpha-1,6-glucosidase and 4-alpha-glucanotransferase)
- NAT10 (N-acetyltransferase 10)
- ALPP (alkaline phosphatase, placental)
- B2M (beta-2-microglobulin)
- SLPI (secretory leukocyte peptidase inhibitor)
- KL (klotho)
- KEAP1 (kelch like ECH associated protein 1)
- KDR (kinase insert domain receptor)
- PON1 (paraoxonase 1)
- EGFR (epidermal growth factor receptor)
- PDLIM3 (PDZ and LIM domain 3)
- EDN1 (endothelin 1)
- STAT5B (signal transducer and activator of transcription 5B)
- PTH (parathyroid hormone)
- MBL2 (mannose binding lectin 2)
- BMP2 (bone morphogenetic protein 2)
- VCAM1 (vascular cell adhesion molecule 1)
